# OLIG2 (oligodendrocyte transcription factor 2)

Organism: Homo sapiens
Source: ChEA3 tissue library, cervix
Content: genes co-expressed with the factor in samples of this tissue

Co-expressed genes (300):
KAAG1, AC133551.1, RP11-510P12.1, NALF2, TMEM179, CAMKV, MKNK2P1, OTOL1, MAGEA4, DCDC2, TP53TG3F, NF1P8, RP11-191H23.1, SOX2, RNASEH1P1, AC092013.1, HMX1, GRID2, KLHDC8A, RAB39B, KIF1A, SYT3, SEMA3D, MMRN1, RGS4,
BEND4, GATA4, TMEM88, AC243734.1, CA8, RP5-1033K19.2, KISS1R, TP53TG3C, LIN28B, SOX8, MRPS36P5, RP11-536C10.17, GABRD, RP5-961K14.1, HMGB3P18, DEFB134, TMEM183AP1, TBC1D3P1, RP11-129H15.1, RP11-364B14.3, OR8A1, CLUHP4, CUX2, NF1P10, USP44,
GS1-600G8.4, TP53TG3GP, GLDC, KIF5A, MED15P8, SLC8A2, RP11-47A17.2, ENTREP2, CYP1D1P, PALM3, CBLN1, NR5A2, DASS-161H22.6, PPP1R1A, SNCB, RP11-404K5.1, RP11-432M8.17, TINAG, NLRP4, KCNH2, HSPA1B, HCRTR2, SPMIP2, SUMO1P1, CDRT15P10,
TUBB2B, ZNF280A, PIANP, CACNG7, C2orf69P1, SPRY1, ZSCAN1, CCDC63, IGHV2OR16-5, CACNA2D2, CARD18, TUBB4A, SCG2, ATXN3L, TOX, HOXD1, ZNF705G, RP11-15H7.2, RP11-436H11.1, MAGEA10, NMS, MAGEA5P, PRRT4, SP3P, KIF5C,
MLLT10P2, CCT7P2, SYN1, XXBAC-BPG32J3.22, PPM1E, TP53TG3B, PAX2, ADGRG6, PRR36, RP11-261B23.1, CTNNA3, SRXN1, ISYNA1, TGIF2LX, NKAIN1P1, HTR6, MYOZ2, DSCR4, CES5AP1, ZNF705D, MEIOB, CLUHP5, DRD5P2, PARP1P2, RP11-746M1.2,
DUX4L19, TRIML1, SEMA3E, TRIM48, IGLON5, PCSK1N, ELOCP18, EFNB3, LRRC53, RP11-165D20.1, KCNQ2, ERHP2, DNAJB1, GJA3, TATDN2P3, NPPC, GNAT3, CH17-13I23.1, HBQ1, NF1P7, AC104073.1, SCAMP5, CTD-2319I12.9, GPC4, MAB21L2,
RPE65, ACTG1P22, CDH18, ZNF705CP, RP11-763B22.7, RP11-81H14.4, LINGO1, ERBB4, LDHBP3, GPC3, RP11-536C10.20, DPP3P2, SOCS5P5, RNF128, DIRAS1, CHRNA4, GAP43, UBC, MAGEA2, RP1-186E20.1, REEP2, COL26A1, SLC32A1, NKX2-5, PNMA8A,
AC009477.7, RNASEH1P2, PAX3, LY6H, PM20D1, CH507-236L23.2, CH507-338C24.2, CYP26A1, PANX3, LRRC3B, RARRES2P6, ADAM2, FAM90A7, GNAQP1, RP11-257I8.1, PHF21B, MAGEC1, CT476828.21, CT476828.5, VAX1, NEBL, GTSF1, NKAIN1, AC136612.1, CITED1,
HMOX1, CCDC140, SOSTDC1, C2orf72, APBB2, POM121L2, PDE4DIPP1, PHLPP1, CRMP1, RP11-178C3.8, UQCRFS1P3, SCGB3A2, CFAP77, RSPH14, ACTL6B, PDZD4, KIRREL2, OTX2, GP1BB, FBLL1, ANKRD1, CLIC4P3, OLFM3, FGFR3P5, DRD5,
DPYSL5, TRIM49D2, RAPGEF2, RP11-673C5.1, MRPL9P1, ARL4A, MAP3K14, HHIP, CNN2, MLIP, UCHL1, ADGRB1, OR8Q1P, ZNF849P, FOXG1, CCDC92B, NCOR1P3, RP11-432M8.12, RP11-554D14.2, ATP1A3, REG3G, KCNC3, AF146191.6, MGAT3, NR2E1,
ADAM18, NMBR, CEND1, RP11-554D14.4, SLC25A5P7, DDX11L16, BTG4, AC079987.2, RAB6B, PALD1, HSPA1A, RPL5P20, CADM2, MGARP, KLF2P1, TCF15, RP11-1134I14.4, ERICH5, VAX2, BARX2, HSP90AA1, ATP5PBP7, FOXO1B, RFPL4B, CNGA4,
GAGE10, OR2H2, NID1, DLGAP3, MED12L, HBZ, PARD6A, RP11-536P16.5, DKKL1, EMID1, SKIDA1, FTLP13, KCNC1, OR8A2P, MYOD1, TUBB3, HOXC8, HSPA8, VPS37D, ZFP69B, FAM169A, RP11-609L23.2, ZFHX2, TDRP, CCDC106
